Organism: Rattus norvegicus
Source: Gene Ontology annotations
Aspect: biological process
Evidence codes: IBA biological aspect of ancestor; IDA direct assay; ISO sequence orthology

Genes annotated directly (3):
- Slc31a1 (solute carrier family 31 member 1): acts upstream of or within, ISO | involved in, IDA PMID:23123662; IBA; ISO
- Slc31a2 (solute carrier family 31 member 2): involved in, ISO
- Atp7b: involved in, IBA

Genes annotated directly: acts upstream of or within, ISO | involved in, IBA (4):
- Steap2 (STEAP2 metalloreductase)
- Steap3 (STEAP3 metalloreductase)
- Steap4 (STEAP4 metalloreductase)
- Atp7a

Shown not to apply (1):
- Steap1 (STEAP family member 1): acts upstream of or within, ISO

GO term: copper ion import
The directed movement of copper ions into a cell or organelle.
Identifier: GO:0015677
Synonyms: copper ion uptake
Parent terms: is a copper ion transport
